monoatomic ion transmembrane transporter activity
Dictyostelium discoideum, Gene Ontology annotations

Enables the transfer of an ion from one side of a membrane to the other.

Identifier: GO:0015075
Synonyms: ion transporter activity
Parent terms: is a transmembrane transporter activity
Child terms with annotated genes: monoatomic ion channel activity (41); monoatomic cation transmembrane transporter activity (133); monoatomic anion transmembrane transporter activity (8); active monoatomic ion transmembrane transporter activity (54)
Aspect: molecular function
Evidence codes: IEA electronic annotation

Genes annotated directly (1):
- sfxn (tricarboxylate carrier family protein): enables, IEA

Further genes annotated to more specific terms (143):
atp1, atp5b, atp5C1, atp5D, atp5e, atp5O, atp6, atp7a, atp9, CAX1, clcA, clcB, clcC, clcD, clcE, clcF, cox1/2, cox3, cxdA, cxgE, cxgS, cyc1, cytB, DDB_G0267582, DDB_G0267924,
DDB_G0268360, DDB_G0268810, DDB_G0269046, DDB_G0269220, DDB_G0269332, DDB_G0269590, DDB_G0269864, DDB_G0270104, DDB_G0270160, DDB_G0270186, DDB_G0271672, DDB_G0272220, DDB_G0272999, DDB_G0273091, DDB_G0273235, DDB_G0273675, DDB_G0273809, DDB_G0274141, DDB_G0274331, DDB_G0275169, DDB_G0275813, DDB_G0275815, DDB_G0275951, DDB_G0276801, DDB_G0277181,
DDB_G0277253, DDB_G0277515, DDB_G0277971, DDB_G0278047, DDB_G0278609, DDB_G0278675, DDB_G0279065, DDB_G0279183, DDB_G0281489, DDB_G0281643, DDB_G0281877, DDB_G0281921, DDB_G0282067, DDB_G0282801, DDB_G0282971, DDB_G0283629, DDB_G0284605, DDB_G0284849, DDB_G0284893, DDB_G0284955, DDB_G0285299, DDB_G0285541, DDB_G0285545, DDB_G0285587, DDB_G0286043,
DDB_G0286429, DDB_G0286639, DDB_G0287617, DDB_G0287959, DDB_G0288055, DDB_G0289105, DDB_G0289473, DDB_G0289707, DDB_G0289715, DDB_G0289985, DDB_G0290253, DDB_G0290313, DDB_G0291141, DDB_G0291275, DDB_G0291384, DDB_G0292412, DDB_G0292478, DDB_G0292830, ionA, iplA, kcnma1, mcfE, mcfF, mcfU, mmgt,
nad1, nad11, nad2, nad3, nad4, nad4L, nad5, nad6, nad7, nad9, ndufs4, ndufs7, ndufs8, ndufv1, ndufv2, nhe1, nramp1, orfR1062, p2xA, p2xB, p2xC, p2xD, p2xE, p80, patA,
patB, porA, potA, ucr, vatA, vatB, vatC, vatD-1, vatD-2, vatE, vatF, vatH, vatM, vatP, zntA, zntB, zntC, zntD
